Organism: Mus musculus
Source: Mouse Genome Informatics, Mammalian Phenotype annotations of single-gene genotypes

Genes whose perturbation gives this phenotype (6):
- Mocs2 (molybdenum cofactor synthesis 2): Mocs2<tm1(KOMP)Vlcg>/Mocs2<tm1(KOMP)Vlcg> PMID:27138983
- Whamm (WAS protein homolog associated with actin, golgi membranes and microtubules): Whamm<tm1b(KOMP)Wtsi>/Whamm<tm1b(KOMP)Wtsi> PMID:38598293
- Mocs1 (molybdenum cofactor synthesis 1): Mocs1<tm1Jre>/Mocs1<tm1Jre> PMID:12471057
- Slc7a9 (solute carrier family 7 (cationic amino acid transporter, y+ system), member 9): Slc7a9<tm1Nune>/Slc7a9<tm1Nune> PMID:12915471; Slc7a9<tm1Nune>/Slc7a9<+> PMID:12915471
- Clcn5 (chloride channel, voltage-sensitive 5): Clcn5<tm1Gug>/Y PMID:11115837
- Slc3a1 (solute carrier family 3, member 1): Slc3a1<m1Crl>/Slc3a1<m1Crl> PMID:25048459; Slc3a1<tm1Jat>/Slc3a1<tm1Jat> PMID:19484501

Phenotype: cystinuria
excretion of excessive amounts of cystine in the urine
Identifier: MP:0020400
Synonyms: increased urine cystine level
Parent terms: is a aminoaciduria; is a abnormal amino acid derivative level
